Gene set: GOBP_RIBOSOME_BIOGENESIS
Species: Mus musculus
Database: MSigDB 2026.2.Mm, GO biological process
Description: ribosome biogenesis
Exact source: GO:0042254

Members (303):
1700009N14Rik, Aatf, Abt1, Afg2a, Afg2b, Airim, Ak6, Bms1, Bop1, Bpifb4, Brix1, Bud23, Bysl, C1d, C1qbp, Cdkn2a, Cinp, Cul4a, Cul4b, Dcaf13, Ddx10, Ddx18, Ddx27, Ddx28, Ddx31,
Ddx3x, Ddx47, Ddx49, Ddx52, Ddx54, Ddx55, Dhx29, Dhx30, Dhx37, Dicer1, Dimt1, Dis3, Dkc1, Dnttip2, Drosha, Ebna1bp2, Efl1, Eif2a, Eif5, Eif5b, Eif6, Emg1, Eral1, Ercc2, Eri1,
Eri2, Eri3, Esf1, Exosc1, Exosc10, Exosc2, Exosc3, Exosc4, Exosc7, Exosc8, Exosc9, Fastkd2, Fau, Fbl, Fbll1, Fcf1, Fdxacb1, Fsaf1, Ftsj3, Gar1, Gemin4, Glul, Greb1l, Grwd1, Gtf2h5,
Gtf3a, Gtpbp10, Gtpbp4, Gtpbp6, Gtpbp8, Heatr1, Heatr3, Hnrnpm, Imp3, Imp4, Ipo4, Ipo9, Kat2b, Kri1, Krr1, Las1l, Lsg1, Lsm6, LTO1, Ltv1, Lyar, Mak16, Malsu1, Mcat, Mdn1,
Mettl15, Mettl17, Mettl18, Mettl5, Mphosph10, Mphosph6, Mpv17l2, Mrm1, Mrm2, Mrm3, Mrps2, Mrto4, mt-Rnr1, mt-Rnr2, Mterf3, Mterf4, Mtg1, Mtg2, Mtrex, Myef2, Myg1, Naf1, Nat10, Ncl, Ndufab1,
Ngdn, Ngrn, Nhp2, Nip7, Nle1, Nmd3, Noa1, Nob1, Noc2l, Noc4l, Nol10, Nol11, Nol6, Nol7, Nol8, Nol9, Nom1, Nop10, Nop14, Nop16, Nop2, Nop53, Nop56, Nop58, Nop9,
Npm1, Npm3, Nsa2, Nsun2, Nsun4, Nsun5, Nsun6, Nudt16, Nup160, Nup88, Nvl, Pak1ip1, Pdcd11, Pdcd2, Pelp1, Pes1, Pih1d1, Pih1d2, Pin4, Pno1, Pop4, Pop5, Ppan, Prkdc, Pten,
Pwp1, Pwp2, Ran, Rasl2-9, Rbfa, Rbis, Rbm10, Rbm34, Rcc1l, Rcl1, Rexo1, Rexo4, Rexo5, Riok1, Riok2, Riok3, Riox1, Rmrp, Rnasel, Rpf1, Rpf2, Rpl10l, Rpl11, Rpl14, Rpl24,
Rpl27, Rpl35, Rpl35a, Rpl37, Rpl38, Rpl5, Rpl7, Rpl7a, Rpl7l1, Rplp0, Rpp40, Rps10, Rps11, Rps12, Rps13, Rps14, Rps15, Rps15a, Rps16, Rps17, Rps19, Rps19bp1, Rps21, Rps23, Rps24,
Rps25, Rps27, Rps27a, Rps27l, Rps28, Rps3a1, Rps4x, Rps5, Rps6, Rps7, Rps8, Rps9, Rpsa, Rpusd1, Rpusd2, Rpusd3, Rpusd4, Rrn3, Rrp1, Rrp15, Rrp1b, Rrp36, Rrp7a, Rrp9, Rrs1,
Rsl24d1, Sart1, Sbds, Sdad1, Sde2, Sirt7, Slx9, Snu13, Spout1, Srfbp1, Surf6, Tbl3, Tfb1m, Tfb2m, Tma16, Trmt112, Tsr1, Tsr2, Tsr3, Tufm, Urb1, Urb2, Usp16, Usp36, Utp11,
Utp14a, Utp14b, Utp15, Utp18, Utp20, Utp23, Utp25, Utp3, Utp4, Utp6, Wdr12, Wdr18, Wdr3, Wdr36, Wdr43, Wdr46, Wdr55, Wdr74, Wdr75, Xpo1, Xrcc5, Ybey, Ythdf2, Zcchc4, Zfp574,
Zfp622, Znhit3, Znhit6
